Gene list: PMC2430971-1476-4598-7-49.nxml--Overlap Of ERα And GATA3 4 Or More Studies GATA3
Species: Homo sapiens
Database: Enrichr library Rummagene transcription factors
Study: PMC2430971
Set type: gene sets mined from supplementary tables of open-access papers
Resource: https://rummagene.com/

Genes (103):
- CACNA2D2 (calcium voltage-gated channel auxiliary subunit alpha2delta 2)
- BCAM (basal cell adhesion molecule (Lutheran blood group))
- SIAH2 (siah E3 ubiquitin protein ligase 2)
- BCL2 (BCL2 apoptosis regulator)
- QDPR (quinoid dihydropteridine reductase)
- SLC40A1 (solute carrier family 40 member 1)
- ESR1 (estrogen receptor 1)
- FAAH (fatty acid amide hydrolase)
- INPP4B (inositol polyphosphate-4-phosphatase type II B)
- BCAS1 (brain enriched myelin associated protein 1)
- MRPS30 (mitochondrial ribosomal protein S30)
- ITPR1 (inositol 1,4,5-trisphosphate receptor type 1)
- MAGED2 (MAGE family member D2)
- ERBB3 (erb-b2 receptor tyrosine kinase 3)
- ACOT4 (acyl-CoA thioesterase 4)
- SLC67A1 (solute carrier family 67 member 1)
- CELSR2 (cadherin EGF LAG seven-pass G-type receptor 2)
- ABCA3 (ATP binding cassette subfamily A member 3)
- PRSS23 (serine protease 23)
- CYFIP2 (cytoplasmic FMR1 interacting protein 2)
- AFF3 (ALF transcription elongation factor 3)
- RHOH (ras homolog family member H)
- RAB31 (RAB31, member RAS oncogene family)
- TLE3 (TLE family member 3, transcriptional corepressor)
- ENPP1 (ectonucleotide pyrophosphatase/phosphodiesterase 1)
- PLAT (plasminogen activator, tissue type)
- RABEP1 (rabaptin, RAB GTPase binding effector protein 1)
- ANGPTL1 (angiopoietin like 1)
- PIERCE1 (piercer of microtubule wall 1)
- KRT18 (keratin 18)
- ALDH4A1 (aldehyde dehydrogenase 4 family member A1)
- GFRA1 (GDNF family receptor alpha 1)
- GSTM3 (glutathione S-transferase mu 3)
- MSX2 (msh homeobox 2)
- GRIA2 (glutamate ionotropic receptor AMPA type subunit 2)
- DNAJC12 (DnaJ heat shock protein family (Hsp40) member C12)
- COX6C (cytochrome c oxidase subunit 6C)
- GPR160 (G protein-coupled receptor 160)
- KIAA0040 (KIAA0040)
- GATA3 (GATA binding protein 3)
- TFAP2B (transcription factor AP-2 beta)
- MUC1 (mucin 1, cell surface associated)
- MAPT (microtubule associated protein tau)
- IL6ST (interleukin 6 cytokine family signal transducer)
- CCNG2 (cyclin G2)
- LRBA (LPS responsive beige-like anchor protein)
- CFB (complement factor B)
- SULT2B1 (sulfotransferase family 2B member 1)
- NAT2 (N-acetyltransferase 2)
- TFF1 (trefoil factor 1)
- NAT1 (N-acetyltransferase 1)
- RNASE4 (ribonuclease A family member 4)
- NHERF1 (NHERF family PDZ scaffold protein 1)
- SLC39A6 (solute carrier family 39 member 6)
- WFDC2 (WAP four-disulfide core domain 2)
- STC2 (stanniocalcin 2)
- FOXA1 (forkhead box A1)
- AGR2 (anterior gradient 2, protein disulphide isomerase family member)
- FBP1 (fructose-bisphosphatase 1)
- CYP2B6 (cytochrome P450 family 2 subfamily B member 6)
- PTPRT (protein tyrosine phosphatase receptor type T)
- KDM4B (lysine demethylase 4B)
- ACADSB (acyl-CoA dehydrogenase short/branched chain)
- ERBB4 (erb-b2 receptor tyrosine kinase 4)
- CCND1 (cyclin D1)
- EML2 (EMAP like 2)
- UGCG (UDP-glucose ceramide glucosyltransferase)
- SCNN1A (sodium channel epithelial 1 subunit alpha)
- SERPINA6 (serpin family A member 6)
- HPN (hepsin)
- XBP1 (X-box binding protein 1)
- GREB1 (growth regulating estrogen receptor binding 1)
- RERG (RAS like estrogen regulated growth inhibitor)
- SERPINA5 (serpin family A member 5)
- AR (androgen receptor)
- TFF3 (trefoil factor 3)
- TPBG (trophoblast glycoprotein)
- TPD52 (tumor protein D52)
- ALCAM (activated leukocyte cell adhesion molecule)
- FOXC1 (forkhead box C1)
- SEMA3C (semaphorin 3C)
- DNALI1 (dynein axonemal light intermediate chain 1)
- SELENBP1 (selenium binding protein 1)
- ACOX2 (acyl-CoA oxidase 2)
- SERPINA3 (serpin family A member 3)
- ANXA9 (annexin A9)
- IRS1 (insulin receptor substrate 1)
- PDCD4 (programmed cell death 4)
- FLNB (filamin B)
- IGF1R (insulin like growth factor 1 receptor)
- MED13L (mediator complex subunit 13L)
- MLPH (melanophilin)
- SCUBE2 (signal peptide, CUB domain and EGF like domain containing 2)
- CACNA1D (calcium voltage-gated channel subunit alpha1 D)
- PTGER3 (prostaglandin E receptor 3)
- LRIG1 (leucine rich repeats and immunoglobulin like domains 1)
- ASAH1 (N-acylsphingosine amidohydrolase 1)
- CA12 (carbonic anhydrase 12)
- NRIP1 (nuclear receptor interacting protein 1)
- PCGF2 (polycomb group ring finger 2)
- TNFSF10 (TNF superfamily member 10)
- AGTR1 (angiotensin II receptor type 1)
- NPY1R (neuropeptide Y receptor Y1)
